# regulation of DNA-templated transcription (GO:0006355) (part 1 of 2)

Organism: Homo sapiens
Source: miEAA, GO Annotations indirect mature

microRNAs (2329):
hsa-let-7a-2-3p, hsa-let-7a-3p, hsa-let-7a-5p, hsa-let-7b-3p, hsa-let-7b-5p, hsa-let-7c-3p, hsa-let-7c-5p, hsa-let-7d-5p, hsa-let-7e-5p, hsa-let-7f-1-3p, hsa-let-7f-2-3p, hsa-let-7f-5p, hsa-let-7g-3p, hsa-let-7g-5p, hsa-let-7i-5p, hsa-miR-1-3p, hsa-miR-1-5p, hsa-miR-100-3p, hsa-miR-100-5p, hsa-miR-101-3p, hsa-miR-101-5p, hsa-miR-103a-2-5p, hsa-miR-103a-3p, hsa-miR-103b, hsa-miR-105-5p,
hsa-miR-106a-3p, hsa-miR-106a-5p, hsa-miR-106b-3p, hsa-miR-106b-5p, hsa-miR-107, hsa-miR-10a-3p, hsa-miR-10a-5p, hsa-miR-10b-3p, hsa-miR-10b-5p, hsa-miR-1178-3p, hsa-miR-1178-5p, hsa-miR-1179, hsa-miR-1180-3p, hsa-miR-1181, hsa-miR-1182, hsa-miR-1183, hsa-miR-1184, hsa-miR-1185-1-3p, hsa-miR-1185-2-3p, hsa-miR-1185-5p, hsa-miR-1193, hsa-miR-1197, hsa-miR-1199-5p, hsa-miR-1200, hsa-miR-1202,
hsa-miR-1203, hsa-miR-1204, hsa-miR-1205, hsa-miR-1206, hsa-miR-1207-3p, hsa-miR-1207-5p, hsa-miR-1208, hsa-miR-122-3p, hsa-miR-122-5p, hsa-miR-1224-3p, hsa-miR-1224-5p, hsa-miR-1225-3p, hsa-miR-1225-5p, hsa-miR-1226-3p, hsa-miR-1226-5p, hsa-miR-1227-3p, hsa-miR-1227-5p, hsa-miR-1228-3p, hsa-miR-1228-5p, hsa-miR-1229-3p, hsa-miR-1229-5p, hsa-miR-122b-3p, hsa-miR-122b-5p, hsa-miR-1231, hsa-miR-1233-3p,
hsa-miR-1233-5p, hsa-miR-1234-3p, hsa-miR-1236-3p, hsa-miR-1236-5p, hsa-miR-1237-3p, hsa-miR-1237-5p, hsa-miR-1238-3p, hsa-miR-1238-5p, hsa-miR-124-3p, hsa-miR-124-5p, hsa-miR-1244, hsa-miR-1245a, hsa-miR-1245b-3p, hsa-miR-1245b-5p, hsa-miR-1246, hsa-miR-1247-3p, hsa-miR-1248, hsa-miR-1249-5p, hsa-miR-1250-3p, hsa-miR-1251-3p, hsa-miR-1251-5p, hsa-miR-1252-3p, hsa-miR-1252-5p, hsa-miR-1253, hsa-miR-1255a,
hsa-miR-1255b-2-3p, hsa-miR-1255b-5p, hsa-miR-1257, hsa-miR-1258, hsa-miR-125a-3p, hsa-miR-125a-5p, hsa-miR-125b-1-3p, hsa-miR-125b-2-3p, hsa-miR-125b-5p, hsa-miR-126-3p, hsa-miR-126-5p, hsa-miR-1260a, hsa-miR-1260b, hsa-miR-1261, hsa-miR-1262, hsa-miR-1263, hsa-miR-1264, hsa-miR-1265, hsa-miR-1266-3p, hsa-miR-1266-5p, hsa-miR-1267, hsa-miR-1268a, hsa-miR-1268b, hsa-miR-1269a, hsa-miR-127-5p,
hsa-miR-1270, hsa-miR-1271-3p, hsa-miR-1271-5p, hsa-miR-1272, hsa-miR-1273c, hsa-miR-1273h-3p, hsa-miR-1273h-5p, hsa-miR-1275, hsa-miR-1276, hsa-miR-1277-3p, hsa-miR-1277-5p, hsa-miR-1278, hsa-miR-1279, hsa-miR-128-1-5p, hsa-miR-128-2-5p, hsa-miR-128-3p, hsa-miR-1281, hsa-miR-1283, hsa-miR-1284, hsa-miR-1285-3p, hsa-miR-1285-5p, hsa-miR-1286, hsa-miR-1287-3p, hsa-miR-1287-5p, hsa-miR-1288-3p,
hsa-miR-1288-5p, hsa-miR-1289, hsa-miR-129-1-3p, hsa-miR-129-2-3p, hsa-miR-129-5p, hsa-miR-1290, hsa-miR-1291, hsa-miR-1292-3p, hsa-miR-1292-5p, hsa-miR-1293, hsa-miR-1294, hsa-miR-1295b-5p, hsa-miR-1296-3p, hsa-miR-1296-5p, hsa-miR-1297, hsa-miR-1298-3p, hsa-miR-1298-5p, hsa-miR-1299, hsa-miR-1301-3p, hsa-miR-1302, hsa-miR-1303, hsa-miR-1304-3p, hsa-miR-1304-5p, hsa-miR-1305, hsa-miR-1306-5p,
hsa-miR-1307-3p, hsa-miR-130a-3p, hsa-miR-130a-5p, hsa-miR-130b-3p, hsa-miR-130b-5p, hsa-miR-132-3p, hsa-miR-1321, hsa-miR-1322, hsa-miR-1323, hsa-miR-1324, hsa-miR-133a-3p, hsa-miR-133a-5p, hsa-miR-133b, hsa-miR-134-3p, hsa-miR-134-5p, hsa-miR-1343-3p, hsa-miR-1343-5p, hsa-miR-135a-3p, hsa-miR-135a-5p, hsa-miR-135b-3p, hsa-miR-135b-5p, hsa-miR-136-3p, hsa-miR-136-5p, hsa-miR-137-3p, hsa-miR-138-1-3p,
hsa-miR-138-2-3p, hsa-miR-138-5p, hsa-miR-139-3p, hsa-miR-139-5p, hsa-miR-140-3p, hsa-miR-140-5p, hsa-miR-141-3p, hsa-miR-141-5p, hsa-miR-142-3p, hsa-miR-142-5p, hsa-miR-143-3p, hsa-miR-143-5p, hsa-miR-144-3p, hsa-miR-144-5p, hsa-miR-145-3p, hsa-miR-145-5p, hsa-miR-1468-3p, hsa-miR-146a-3p, hsa-miR-146a-5p, hsa-miR-146b-3p, hsa-miR-146b-5p, hsa-miR-1470, hsa-miR-147a, hsa-miR-147b-3p, hsa-miR-148a-3p,
hsa-miR-148a-5p, hsa-miR-148b-3p, hsa-miR-148b-5p, hsa-miR-149-3p, hsa-miR-149-5p, hsa-miR-150-3p, hsa-miR-150-5p, hsa-miR-151a-3p, hsa-miR-151a-5p, hsa-miR-152-3p, hsa-miR-152-5p, hsa-miR-153-3p, hsa-miR-153-5p, hsa-miR-1537-3p, hsa-miR-1537-5p, hsa-miR-1538, hsa-miR-1539, hsa-miR-154-3p, hsa-miR-154-5p, hsa-miR-155-3p, hsa-miR-155-5p, hsa-miR-1587, hsa-miR-15a-3p, hsa-miR-15a-5p, hsa-miR-15b-3p,
hsa-miR-15b-5p, hsa-miR-16-1-3p, hsa-miR-16-2-3p, hsa-miR-16-5p, hsa-miR-17-3p, hsa-miR-17-5p, hsa-miR-181a-2-3p, hsa-miR-181a-3p, hsa-miR-181a-5p, hsa-miR-181b-2-3p, hsa-miR-181b-3p, hsa-miR-181b-5p, hsa-miR-181c-5p, hsa-miR-181d-3p, hsa-miR-181d-5p, hsa-miR-182-3p, hsa-miR-182-5p, hsa-miR-1825, hsa-miR-1827, hsa-miR-183-3p, hsa-miR-183-5p, hsa-miR-184, hsa-miR-185-3p, hsa-miR-185-5p, hsa-miR-186-3p,
hsa-miR-186-5p, hsa-miR-188-3p, hsa-miR-188-5p, hsa-miR-18a-3p, hsa-miR-18a-5p, hsa-miR-18b-3p, hsa-miR-18b-5p, hsa-miR-1908-5p, hsa-miR-1909-3p, hsa-miR-1909-5p, hsa-miR-190a-3p, hsa-miR-190a-5p, hsa-miR-190b-5p, hsa-miR-191-3p, hsa-miR-191-5p, hsa-miR-1910-3p, hsa-miR-1910-5p, hsa-miR-1911-3p, hsa-miR-1912-3p, hsa-miR-1913, hsa-miR-1914-3p, hsa-miR-1914-5p, hsa-miR-1915-3p, hsa-miR-1915-5p, hsa-miR-192-3p,
hsa-miR-192-5p, hsa-miR-193a-3p, hsa-miR-193a-5p, hsa-miR-193b-3p, hsa-miR-193b-5p, hsa-miR-194-3p, hsa-miR-194-5p, hsa-miR-195-3p, hsa-miR-195-5p, hsa-miR-196a-3p, hsa-miR-196a-5p, hsa-miR-196b-5p, hsa-miR-197-3p, hsa-miR-197-5p, hsa-miR-1972, hsa-miR-1976, hsa-miR-198, hsa-miR-199a-3p, hsa-miR-199a-5p, hsa-miR-199b-3p, hsa-miR-199b-5p, hsa-miR-19a-3p, hsa-miR-19a-5p, hsa-miR-19b-1-5p, hsa-miR-19b-2-5p,
hsa-miR-19b-3p, hsa-miR-200a-3p, hsa-miR-200a-5p, hsa-miR-200b-3p, hsa-miR-200b-5p, hsa-miR-200c-3p, hsa-miR-200c-5p, hsa-miR-202-3p, hsa-miR-202-5p, hsa-miR-203a-3p, hsa-miR-203a-5p, hsa-miR-203b-3p, hsa-miR-203b-5p, hsa-miR-204-3p, hsa-miR-204-5p, hsa-miR-205-3p, hsa-miR-205-5p, hsa-miR-2052, hsa-miR-2053, hsa-miR-2054, hsa-miR-206, hsa-miR-208a-3p, hsa-miR-208a-5p, hsa-miR-208b-3p, hsa-miR-208b-5p,
hsa-miR-20a-3p, hsa-miR-20a-5p, hsa-miR-20b-3p, hsa-miR-20b-5p, hsa-miR-21-3p, hsa-miR-21-5p, hsa-miR-210-3p, hsa-miR-210-5p, hsa-miR-211-3p, hsa-miR-211-5p, hsa-miR-2110, hsa-miR-2113, hsa-miR-2114-3p, hsa-miR-2114-5p, hsa-miR-2115-3p, hsa-miR-2115-5p, hsa-miR-2116-3p, hsa-miR-2116-5p, hsa-miR-2117, hsa-miR-212-3p, hsa-miR-212-5p, hsa-miR-214-3p, hsa-miR-214-5p, hsa-miR-215-3p, hsa-miR-215-5p,
hsa-miR-216a-3p, hsa-miR-216a-5p, hsa-miR-216b-3p, hsa-miR-216b-5p, hsa-miR-217-5p, hsa-miR-218-1-3p, hsa-miR-218-2-3p, hsa-miR-218-5p, hsa-miR-219a-1-3p, hsa-miR-219a-2-3p, hsa-miR-219a-5p, hsa-miR-219b-3p, hsa-miR-219b-5p, hsa-miR-22-3p, hsa-miR-22-5p, hsa-miR-221-3p, hsa-miR-221-5p, hsa-miR-222-3p, hsa-miR-222-5p, hsa-miR-223-3p, hsa-miR-223-5p, hsa-miR-224-3p, hsa-miR-224-5p, hsa-miR-2276-3p, hsa-miR-2276-5p,
hsa-miR-2277-3p, hsa-miR-2278, hsa-miR-2355-3p, hsa-miR-2355-5p, hsa-miR-2392, hsa-miR-23a-3p, hsa-miR-23a-5p, hsa-miR-23b-3p, hsa-miR-23b-5p, hsa-miR-23c, hsa-miR-24-3p, hsa-miR-2467-3p, hsa-miR-2467-5p, hsa-miR-25-3p, hsa-miR-25-5p, hsa-miR-2681-3p, hsa-miR-2681-5p, hsa-miR-2682-5p, hsa-miR-26a-1-3p, hsa-miR-26a-2-3p, hsa-miR-26a-5p, hsa-miR-26b-3p, hsa-miR-26b-5p, hsa-miR-27a-3p, hsa-miR-27a-5p,
hsa-miR-27b-3p, hsa-miR-28-3p, hsa-miR-28-5p, hsa-miR-2861, hsa-miR-2909, hsa-miR-296-3p, hsa-miR-296-5p, hsa-miR-297, hsa-miR-298, hsa-miR-299-3p, hsa-miR-299-5p, hsa-miR-29a-3p, hsa-miR-29a-5p, hsa-miR-29b-1-5p, hsa-miR-29b-2-5p, hsa-miR-29b-3p, hsa-miR-29c-3p, hsa-miR-300, hsa-miR-301a-3p, hsa-miR-301a-5p, hsa-miR-301b-3p, hsa-miR-301b-5p, hsa-miR-302a-3p, hsa-miR-302a-5p, hsa-miR-302b-3p,
hsa-miR-302b-5p, hsa-miR-302c-3p, hsa-miR-302c-5p, hsa-miR-302d-3p, hsa-miR-302d-5p, hsa-miR-302e, hsa-miR-302f, hsa-miR-3064-3p, hsa-miR-3064-5p, hsa-miR-3065-3p, hsa-miR-3065-5p, hsa-miR-3074-3p, hsa-miR-3074-5p, hsa-miR-30a-3p, hsa-miR-30a-5p, hsa-miR-30b-3p, hsa-miR-30b-5p, hsa-miR-30c-1-3p, hsa-miR-30c-2-3p, hsa-miR-30c-5p, hsa-miR-30d-3p, hsa-miR-30d-5p, hsa-miR-30e-3p, hsa-miR-30e-5p, hsa-miR-31-3p,
hsa-miR-31-5p, hsa-miR-3116, hsa-miR-3117-3p, hsa-miR-3118, hsa-miR-3120-3p, hsa-miR-3120-5p, hsa-miR-3121-3p, hsa-miR-3121-5p, hsa-miR-3122, hsa-miR-3123, hsa-miR-3124-3p, hsa-miR-3125, hsa-miR-3126-3p, hsa-miR-3126-5p, hsa-miR-3127-3p, hsa-miR-3127-5p, hsa-miR-3128, hsa-miR-3129-3p, hsa-miR-3129-5p, hsa-miR-3130-3p, hsa-miR-3130-5p, hsa-miR-3131, hsa-miR-3132, hsa-miR-3133, hsa-miR-3134,
hsa-miR-3135b, hsa-miR-3136-5p, hsa-miR-3137, hsa-miR-3138, hsa-miR-3139, hsa-miR-3140-3p, hsa-miR-3140-5p, hsa-miR-3141, hsa-miR-3142, hsa-miR-3143, hsa-miR-3144-3p, hsa-miR-3144-5p, hsa-miR-3145-3p, hsa-miR-3145-5p, hsa-miR-3147, hsa-miR-3148, hsa-miR-3149, hsa-miR-3150a-3p, hsa-miR-3150a-5p, hsa-miR-3150b-3p, hsa-miR-3150b-5p, hsa-miR-3151-5p, hsa-miR-3152-3p, hsa-miR-3152-5p, hsa-miR-3153,
hsa-miR-3154, hsa-miR-3155a, hsa-miR-3155b, hsa-miR-3156-3p, hsa-miR-3156-5p, hsa-miR-3157-3p, hsa-miR-3157-5p, hsa-miR-3158-3p, hsa-miR-3158-5p, hsa-miR-3160-3p, hsa-miR-3160-5p, hsa-miR-3161, hsa-miR-3162-3p, hsa-miR-3162-5p, hsa-miR-3163, hsa-miR-3164, hsa-miR-3165, hsa-miR-3166, hsa-miR-3167, hsa-miR-3169, hsa-miR-3170, hsa-miR-3171, hsa-miR-3173-3p, hsa-miR-3173-5p, hsa-miR-3174,
hsa-miR-3175, hsa-miR-3176, hsa-miR-3177-3p, hsa-miR-3177-5p, hsa-miR-3178, hsa-miR-3179, hsa-miR-3180, hsa-miR-3180-3p, hsa-miR-3180-5p, hsa-miR-3182, hsa-miR-3183, hsa-miR-3184-3p, hsa-miR-3184-5p, hsa-miR-3185, hsa-miR-3186-5p, hsa-miR-3187-3p, hsa-miR-3187-5p, hsa-miR-3188, hsa-miR-3189-3p, hsa-miR-3189-5p, hsa-miR-3190-3p, hsa-miR-3190-5p, hsa-miR-3191-3p, hsa-miR-3191-5p, hsa-miR-3192-3p,
hsa-miR-3192-5p, hsa-miR-3194-3p, hsa-miR-3194-5p, hsa-miR-3196, hsa-miR-3197, hsa-miR-3198, hsa-miR-3199, hsa-miR-32-3p, hsa-miR-32-5p, hsa-miR-3200-3p, hsa-miR-3200-5p, hsa-miR-3201, hsa-miR-3202, hsa-miR-320a-3p, hsa-miR-320b, hsa-miR-320c, hsa-miR-320d, hsa-miR-320e, hsa-miR-323a-3p, hsa-miR-323a-5p, hsa-miR-323b-3p, hsa-miR-324-3p, hsa-miR-324-5p, hsa-miR-325, hsa-miR-326,
hsa-miR-328-3p, hsa-miR-328-5p, hsa-miR-329-3p, hsa-miR-329-5p, hsa-miR-330-3p, hsa-miR-330-5p, hsa-miR-331-3p, hsa-miR-331-5p, hsa-miR-335-3p, hsa-miR-335-5p, hsa-miR-337-3p, hsa-miR-337-5p, hsa-miR-338-3p, hsa-miR-338-5p, hsa-miR-339-3p, hsa-miR-339-5p, hsa-miR-33a-3p, hsa-miR-33a-5p, hsa-miR-33b-3p, hsa-miR-33b-5p, hsa-miR-340-3p, hsa-miR-340-5p, hsa-miR-342-3p, hsa-miR-342-5p, hsa-miR-345-3p,
hsa-miR-345-5p, hsa-miR-346, hsa-miR-34a-3p, hsa-miR-34a-5p, hsa-miR-34b-3p, hsa-miR-34b-5p, hsa-miR-34c-3p, hsa-miR-34c-5p, hsa-miR-3529-3p, hsa-miR-3529-5p, hsa-miR-3605-5p, hsa-miR-3606-3p, hsa-miR-3606-5p, hsa-miR-3609, hsa-miR-361-3p, hsa-miR-361-5p, hsa-miR-3611, hsa-miR-3612, hsa-miR-3613-3p, hsa-miR-3613-5p, hsa-miR-3614-5p, hsa-miR-3615, hsa-miR-3616-3p, hsa-miR-3616-5p, hsa-miR-3617-3p,
hsa-miR-3617-5p, hsa-miR-3618, hsa-miR-3619-3p, hsa-miR-3619-5p, hsa-miR-362-3p, hsa-miR-362-5p, hsa-miR-3620-3p, hsa-miR-3620-5p, hsa-miR-3621, hsa-miR-3622a-3p, hsa-miR-3622a-5p, hsa-miR-3622b-3p, hsa-miR-3622b-5p, hsa-miR-363-3p, hsa-miR-363-5p, hsa-miR-3646, hsa-miR-3649, hsa-miR-3650, hsa-miR-3651, hsa-miR-3652, hsa-miR-3657, hsa-miR-3658, hsa-miR-3659, hsa-miR-365a-3p, hsa-miR-365a-5p,
hsa-miR-365b-3p, hsa-miR-365b-5p, hsa-miR-3660, hsa-miR-3662, hsa-miR-3663-3p, hsa-miR-3663-5p, hsa-miR-3664-3p, hsa-miR-3664-5p, hsa-miR-3665, hsa-miR-3666, hsa-miR-3667-3p, hsa-miR-3667-5p, hsa-miR-3668, hsa-miR-367-3p, hsa-miR-367-5p, hsa-miR-3671, hsa-miR-3672, hsa-miR-3674, hsa-miR-3675-3p, hsa-miR-3675-5p, hsa-miR-3677-5p, hsa-miR-3678-3p, hsa-miR-3679-3p, hsa-miR-3679-5p, hsa-miR-3680-3p,
hsa-miR-3680-5p, hsa-miR-3681-3p, hsa-miR-3682-3p, hsa-miR-3682-5p, hsa-miR-3683, hsa-miR-3685, hsa-miR-3686, hsa-miR-3688-3p, hsa-miR-3688-5p, hsa-miR-3689a-3p, hsa-miR-3689a-5p, hsa-miR-3689b-3p, hsa-miR-3689b-5p, hsa-miR-3689c, hsa-miR-3689d, hsa-miR-3689e, hsa-miR-3689f, hsa-miR-369-3p, hsa-miR-3690, hsa-miR-3691-3p, hsa-miR-3692-3p, hsa-miR-3692-5p, hsa-miR-370-3p, hsa-miR-370-5p, hsa-miR-3714,
hsa-miR-371a-5p, hsa-miR-371b-3p, hsa-miR-371b-5p, hsa-miR-372-3p, hsa-miR-372-5p, hsa-miR-373-3p, hsa-miR-373-5p, hsa-miR-374a-3p, hsa-miR-374a-5p, hsa-miR-374b-3p, hsa-miR-374b-5p, hsa-miR-374c-5p, hsa-miR-375-3p, hsa-miR-376a-2-5p, hsa-miR-376a-3p, hsa-miR-376a-5p, hsa-miR-376b-3p, hsa-miR-376c-3p, hsa-miR-377-3p, hsa-miR-377-5p, hsa-miR-378a-3p, hsa-miR-378a-5p, hsa-miR-378b, hsa-miR-378c, hsa-miR-378d,
hsa-miR-378e, hsa-miR-378f, hsa-miR-378g, hsa-miR-378h, hsa-miR-378i, hsa-miR-378j, hsa-miR-379-3p, hsa-miR-379-5p, hsa-miR-380-3p, hsa-miR-380-5p, hsa-miR-381-3p, hsa-miR-382-3p, hsa-miR-382-5p, hsa-miR-383-3p, hsa-miR-383-5p, hsa-miR-384, hsa-miR-3908, hsa-miR-3909, hsa-miR-3910, hsa-miR-3911, hsa-miR-3912-3p, hsa-miR-3912-5p, hsa-miR-3913-3p, hsa-miR-3913-5p, hsa-miR-3914,
hsa-miR-3915, hsa-miR-3916, hsa-miR-3918, hsa-miR-3919, hsa-miR-3920, hsa-miR-3921, hsa-miR-3922-3p, hsa-miR-3922-5p, hsa-miR-3923, hsa-miR-3924, hsa-miR-3925-3p, hsa-miR-3925-5p, hsa-miR-3926, hsa-miR-3927-3p, hsa-miR-3927-5p, hsa-miR-3928-3p, hsa-miR-3928-5p, hsa-miR-3929, hsa-miR-3934-3p, hsa-miR-3934-5p, hsa-miR-3935, hsa-miR-3936, hsa-miR-3937, hsa-miR-3938, hsa-miR-3940-5p,
hsa-miR-3941, hsa-miR-3942-3p, hsa-miR-3942-5p, hsa-miR-3943, hsa-miR-3944-5p, hsa-miR-3945, hsa-miR-3972, hsa-miR-3973, hsa-miR-3974, hsa-miR-3975, hsa-miR-3976, hsa-miR-3977, hsa-miR-3978, hsa-miR-409-3p, hsa-miR-409-5p, hsa-miR-410-3p, hsa-miR-410-5p, hsa-miR-411-3p, hsa-miR-411-5p, hsa-miR-412-3p, hsa-miR-421, hsa-miR-422a, hsa-miR-423-3p, hsa-miR-423-5p, hsa-miR-424-5p,
hsa-miR-425-3p, hsa-miR-425-5p, hsa-miR-4251, hsa-miR-4252, hsa-miR-4253, hsa-miR-4254, hsa-miR-4255, hsa-miR-4256, hsa-miR-4257, hsa-miR-4258, hsa-miR-4259, hsa-miR-4260, hsa-miR-4261, hsa-miR-4262, hsa-miR-4263, hsa-miR-4264, hsa-miR-4265, hsa-miR-4266, hsa-miR-4267, hsa-miR-4268, hsa-miR-4269, hsa-miR-4270, hsa-miR-4271, hsa-miR-4272, hsa-miR-4273,
hsa-miR-4274, hsa-miR-4275, hsa-miR-4276, hsa-miR-4277, hsa-miR-4278, hsa-miR-4279, hsa-miR-4280, hsa-miR-4282, hsa-miR-4283, hsa-miR-4284, hsa-miR-4285, hsa-miR-4286, hsa-miR-4287, hsa-miR-4289, hsa-miR-429, hsa-miR-4290, hsa-miR-4291, hsa-miR-4292, hsa-miR-4293, hsa-miR-4294, hsa-miR-4295, hsa-miR-4296, hsa-miR-4297, hsa-miR-4298, hsa-miR-4299,
hsa-miR-4300, hsa-miR-4301, hsa-miR-4302, hsa-miR-4303, hsa-miR-4304, hsa-miR-4305, hsa-miR-4306, hsa-miR-4307, hsa-miR-4308, hsa-miR-4309, hsa-miR-431-5p, hsa-miR-4310, hsa-miR-4311, hsa-miR-4312, hsa-miR-4313, hsa-miR-4314, hsa-miR-4315, hsa-miR-4316, hsa-miR-4317, hsa-miR-4318, hsa-miR-4319, hsa-miR-432-3p, hsa-miR-432-5p, hsa-miR-4322, hsa-miR-4323,
hsa-miR-4324, hsa-miR-4325, hsa-miR-4326, hsa-miR-4327, hsa-miR-4328, hsa-miR-4329, hsa-miR-433-3p, hsa-miR-4330, hsa-miR-4418, hsa-miR-4420, hsa-miR-4421, hsa-miR-4422, hsa-miR-4423-3p, hsa-miR-4423-5p, hsa-miR-4424, hsa-miR-4425, hsa-miR-4426, hsa-miR-4427, hsa-miR-4428, hsa-miR-4429, hsa-miR-4430, hsa-miR-4432, hsa-miR-4433a-3p, hsa-miR-4433a-5p, hsa-miR-4433b-3p,
hsa-miR-4433b-5p, hsa-miR-4434, hsa-miR-4435, hsa-miR-4436a, hsa-miR-4436b-3p, hsa-miR-4436b-5p, hsa-miR-4437, hsa-miR-4438, hsa-miR-4439, hsa-miR-4441, hsa-miR-4443, hsa-miR-4445-3p, hsa-miR-4445-5p, hsa-miR-4446-3p, hsa-miR-4446-5p, hsa-miR-4447, hsa-miR-4448, hsa-miR-4449, hsa-miR-4450, hsa-miR-4451, hsa-miR-4452, hsa-miR-4453, hsa-miR-4454, hsa-miR-4455, hsa-miR-4456,
hsa-miR-4457, hsa-miR-4458, hsa-miR-4460, hsa-miR-4462, hsa-miR-4463, hsa-miR-4464, hsa-miR-4465, hsa-miR-4466, hsa-miR-4467, hsa-miR-4468, hsa-miR-4469, hsa-miR-4470, hsa-miR-4471, hsa-miR-4472, hsa-miR-4474-3p, hsa-miR-4474-5p, hsa-miR-4475, hsa-miR-4476, hsa-miR-4477a, hsa-miR-4477b, hsa-miR-4478, hsa-miR-4479, hsa-miR-448, hsa-miR-4480, hsa-miR-4481,
hsa-miR-4482-3p, hsa-miR-4482-5p, hsa-miR-4483, hsa-miR-4484, hsa-miR-4485-5p, hsa-miR-4486, hsa-miR-4487, hsa-miR-4488, hsa-miR-4489, hsa-miR-4490, hsa-miR-4491, hsa-miR-4492, hsa-miR-4493, hsa-miR-4494, hsa-miR-4495, hsa-miR-4496, hsa-miR-4497, hsa-miR-4498, hsa-miR-4499, hsa-miR-449a, hsa-miR-449b-3p, hsa-miR-449b-5p, hsa-miR-449c-3p, hsa-miR-449c-5p, hsa-miR-4500,
hsa-miR-4501, hsa-miR-4502, hsa-miR-4503, hsa-miR-4504, hsa-miR-4505, hsa-miR-4507, hsa-miR-4508, hsa-miR-4509, hsa-miR-450a-1-3p, hsa-miR-450a-2-3p, hsa-miR-450b-3p, hsa-miR-450b-5p, hsa-miR-4510, hsa-miR-4511, hsa-miR-4512, hsa-miR-4513, hsa-miR-4514, hsa-miR-4516, hsa-miR-4517, hsa-miR-4518, hsa-miR-4519, hsa-miR-451b, hsa-miR-452-5p, hsa-miR-4520-3p, hsa-miR-4521,
hsa-miR-4522, hsa-miR-4524a-3p, hsa-miR-4524a-5p, hsa-miR-4524b-3p, hsa-miR-4524b-5p, hsa-miR-4525, hsa-miR-4526, hsa-miR-4527, hsa-miR-4528, hsa-miR-4529-5p, hsa-miR-4530, hsa-miR-4531, hsa-miR-4533, hsa-miR-4534, hsa-miR-4535, hsa-miR-4536-3p, hsa-miR-4536-5p, hsa-miR-4537, hsa-miR-4538, hsa-miR-454-3p, hsa-miR-454-5p, hsa-miR-455-3p, hsa-miR-455-5p, hsa-miR-4632-5p, hsa-miR-4634,
hsa-miR-4635, hsa-miR-4636, hsa-miR-4637, hsa-miR-4638-3p, hsa-miR-4638-5p, hsa-miR-4639-3p, hsa-miR-4639-5p, hsa-miR-4640-3p, hsa-miR-4641, hsa-miR-4642, hsa-miR-4643, hsa-miR-4644, hsa-miR-4645-3p, hsa-miR-4645-5p, hsa-miR-4646-3p, hsa-miR-4646-5p, hsa-miR-4647, hsa-miR-4648, hsa-miR-4649-3p, hsa-miR-4649-5p, hsa-miR-4650-3p, hsa-miR-4650-5p, hsa-miR-4651, hsa-miR-4652-3p, hsa-miR-4652-5p,
hsa-miR-4653-3p, hsa-miR-4653-5p, hsa-miR-4654, hsa-miR-4655-5p, hsa-miR-4656, hsa-miR-4657, hsa-miR-4658, hsa-miR-4659a-3p, hsa-miR-4659a-5p, hsa-miR-4659b-3p, hsa-miR-4659b-5p, hsa-miR-466, hsa-miR-4660, hsa-miR-4661-3p, hsa-miR-4662a-3p, hsa-miR-4662a-5p, hsa-miR-4662b, hsa-miR-4663, hsa-miR-4664-5p, hsa-miR-4665-3p, hsa-miR-4665-5p, hsa-miR-4666a-3p, hsa-miR-4666a-5p, hsa-miR-4666b, hsa-miR-4667-3p,
hsa-miR-4667-5p, hsa-miR-4668-3p, hsa-miR-4668-5p, hsa-miR-4669, hsa-miR-4670-3p, hsa-miR-4671-3p, hsa-miR-4672, hsa-miR-4673, hsa-miR-4674, hsa-miR-4675, hsa-miR-4676-3p, hsa-miR-4676-5p, hsa-miR-4677-5p, hsa-miR-4678, hsa-miR-4679, hsa-miR-4680-3p, hsa-miR-4680-5p, hsa-miR-4681, hsa-miR-4682, hsa-miR-4683, hsa-miR-4684-3p, hsa-miR-4684-5p, hsa-miR-4685-3p, hsa-miR-4685-5p, hsa-miR-4686,
hsa-miR-4687-5p, hsa-miR-4688, hsa-miR-4689, hsa-miR-4690-3p, hsa-miR-4690-5p, hsa-miR-4691-3p, hsa-miR-4691-5p, hsa-miR-4692, hsa-miR-4693-3p, hsa-miR-4693-5p, hsa-miR-4694-3p, hsa-miR-4695-3p, hsa-miR-4695-5p, hsa-miR-4696, hsa-miR-4697-3p, hsa-miR-4697-5p, hsa-miR-4698, hsa-miR-4699-3p, hsa-miR-4699-5p, hsa-miR-4700-3p, hsa-miR-4700-5p, hsa-miR-4701-3p, hsa-miR-4701-5p, hsa-miR-4703-3p, hsa-miR-4703-5p,
hsa-miR-4704-3p, hsa-miR-4705, hsa-miR-4706, hsa-miR-4707-3p, hsa-miR-4707-5p, hsa-miR-4708-3p, hsa-miR-4708-5p, hsa-miR-4709-3p, hsa-miR-4709-5p, hsa-miR-4710, hsa-miR-4711-3p, hsa-miR-4711-5p, hsa-miR-4712-3p, hsa-miR-4712-5p, hsa-miR-4713-3p, hsa-miR-4713-5p, hsa-miR-4714-3p, hsa-miR-4714-5p, hsa-miR-4715-3p, hsa-miR-4715-5p, hsa-miR-4716-3p, hsa-miR-4716-5p, hsa-miR-4717-3p, hsa-miR-4717-5p, hsa-miR-4718,
hsa-miR-4719, hsa-miR-4720-3p, hsa-miR-4720-5p, hsa-miR-4721, hsa-miR-4722-3p, hsa-miR-4722-5p, hsa-miR-4723-3p, hsa-miR-4723-5p, hsa-miR-4724-3p, hsa-miR-4724-5p, hsa-miR-4725-3p, hsa-miR-4725-5p, hsa-miR-4726-3p, hsa-miR-4727-3p, hsa-miR-4727-5p, hsa-miR-4728-3p, hsa-miR-4728-5p, hsa-miR-4729, hsa-miR-4730, hsa-miR-4731-3p, hsa-miR-4731-5p, hsa-miR-4732-3p, hsa-miR-4732-5p, hsa-miR-4733-3p, hsa-miR-4733-5p
